Organism: Mus musculus
Source: Mouse Genome Informatics, Mammalian Phenotype annotations of single-gene genotypes

Genes whose perturbation gives this phenotype (13):
- Ackr3 (atypical chemokine receptor 3): Ackr3<tm1.1Fma>/Ackr3<tm1.1Fma> PMID:17804806
- Capza2 (capping actin protein of muscle Z-line subunit alpha 2): Capza2<tm1b(KOMP)Wtsi>/Capza2<tm1b(KOMP)Wtsi>
- Cirsr (corepressor of RBPJ and splicing regulator): Cir1<tm3a(KOMP)Wtsi>/Cir1<tm3a(KOMP)Wtsi>
- D930028M14Rik (RIKEN cDNA D930028M14 gene): D930028M14Rik<tm1a(EUCOMM)Wtsi>/D930028M14Rik<tm1a(EUCOMM)Wtsi>
- Foxc1 (forkhead box C1): Foxc1<tm1Blh>/Foxc1<tm1Blh> PMID:10479458
- H13 (histocompatibility 13): H13<tm1b(KOMP)Wtsi>/H13<tm1b(KOMP)Wtsi>
- Hey2 (hairy/enhancer-of-split related with YRPW motif 2): Hey2<tm1Uts>/Hey2<tm1Uts> PMID:12372254; Hey2<tm1Kkb>/Hey2<tm1Kkb> PMID:15297376
- Ltap1 (lipid transport auxiliary protein 1): 4933434E20Rik<tm1a(EUCOMM)Wtsi>/4933434E20Rik<tm1a(EUCOMM)Wtsi>
- Prrc2b (proline-rich coiled-coil 2B): Prrc2b<tm1a(EUCOMM)Wtsi>/Prrc2b<tm1a(EUCOMM)Wtsi>
- Sh3pxd2a (SH3 and PX domains 2A): Sh3pxd2a<tm1b(EUCOMM)Wtsi>/Sh3pxd2a<tm1b(EUCOMM)Wtsi>
- Ssr2 (signal sequence receptor, beta): Ssr2<tm1b(EUCOMM)Wtsi>/Ssr2<tm1b(EUCOMM)Wtsi>
- Tcf7l2 (transcription factor 7 like 2, T cell specific, HMG box): Tcf7l2<tm1a(EUCOMM)Wtsi>/Tcf7l2<tm1a(EUCOMM)Wtsi>
- Trappc9 (trafficking protein particle complex 9): Trappc9<tm1a(EUCOMM)Wtsi>/Trappc9<tm1a(EUCOMM)Wtsi>

Further genes annotated to more specific terms (14):
B9d2 Actn2 Matr3 Tgfb2 Wrn Adam17 Gata4 Adam19 Hoxa3 Nfatc1 Vgll4 Egr2 Ntf3 b2b3121Clo

Phenotype: abnormal pulmonary valve cusp morphology
any structural anomaly of the three fibrous triangular components and associated flap of the pulmonary valve
Identifier: MP:0010602
Synonyms: abnormal pulmonary valve leaflet morphology; abnormal pulmonic valve cusp morphology; abnormal pulmonic valve leaflet morphology
Parent terms: is a abnormal pulmonary valve morphology
Child terms with annotated genes: bicuspid pulmonary valve (7); unicuspid pulmonary valve (1); absent pulmonary valve cusps (1); thick pulmonary valve cusps (10)
